Set: hsa-miR-182-5p
Species: Homo sapiens
Database: Harmonizome dataset MiRTarBase microRNA Targets
Link: http://mirtarbase.mbc.nctu.edu.tw/php/detail.php?mirtid=MIRT000576
Set type: microRNA
Association: target gene-microRNA associations from low-throughput or high-throughput microRNA targeting studies
Measurement: association by data aggregation

Genes (64):
- ACTN4 (actinin alpha 4)
- ACVR1B (activin A receptor type 1B)
- ADCY6 (adenylate cyclase 6)
- ANO6 (anoctamin 6)
- ATP13A3 (ATPase 13A3)
- ATP5PO (ATP synthase peripheral stalk subunit OSCP)
- BAG1 (BAG cochaperone 1)
- BCL2 (BCL2 apoptosis regulator)
- BRIP1 (BRCA1 interacting DNA helicase 1)
- C1orf174 (chromosome 1 open reading frame 174)
- CASC3 (CASC3 exon junction complex subunit)
- CBX6 (chromobox 6)
- CCND2 (cyclin D2)
- CDKN1A (cyclin dependent kinase inhibitor 1A)
- CENPS (centromere protein S)
- CISD2 (CDGSH iron sulfur domain 2)
- CLOCK (clock circadian regulator)
- CNOT12 (CCR4-NOT transcription complex subunit 12)
- CREB1 (cAMP responsive element binding protein 1)
- CYLD (CYLD lysine 63 deubiquitinase)
- EP300 (EP300 lysine acetyltransferase)
- ERO1A (endoplasmic reticulum oxidoreductase 1 alpha)
- ETV3 (ETS variant transcription factor 3)
- EVI5 (ecotropic viral integration site 5)
- FLOT1 (flotillin 1)
- FMNL3 (formin like 3)
- FOXF2 (forkhead box F2)
- FOXO1 (forkhead box O1)
- FOXO3 (forkhead box O3)
- GNL1 (G protein nucleolar 1)
- LBR (lamin B receptor)
- LSM14A (LSM14A mRNA processing body assembly factor)
- MITF (melanocyte inducing transcription factor)
- MTSS1 (MTSS I-BAR domain containing 1)
- NUFIP2 (nuclear FMR1 interacting protein 2)
- PCOLCE2 (procollagen C-endopeptidase enhancer 2)
- PDCD4 (programmed cell death 4)
- PFN1 (profilin 1)
- PIK3C2A (phosphatidylinositol-4-phosphate 3-kinase catalytic subunit type 2 alpha)
- PRKAA2 (protein kinase AMP-activated catalytic subunit alpha 2)
- RAB3IP (RAB3A interacting protein)
- RARG (retinoic acid receptor gamma)
- RBM12 (RNA binding motif protein 12)
- RBM15B (RNA binding motif protein 15B)
- RCC2 (regulator of chromosome condensation 2)
- RECK (reversion inducing cysteine rich protein with kazal motifs)
- RLF (RLF zinc finger)
- RPL5 (ribosomal protein L5)
- RPS3 (ribosomal protein S3)
- RPS4X (ribosomal protein S4 X-linked)
- SEC61A2 (SEC61 translocon subunit alpha 2)
- SLC25A14 (solute carrier family 25 member 14)
- SMAD4 (SMAD family member 4)
- SNAI2 (snail family transcriptional repressor 2)
- SNRPA1 (small nuclear ribonucleoprotein polypeptide A')
- STAG2 (STAG2 cohesin complex component)
- TMEM184C (transmembrane protein 184C)
- TSC22D3 (TSC22 domain family member 3)
- TTC28 (tetratricopeptide repeat domain 28)
- TUBA1B (tubulin alpha 1b)
- UBA1 (ubiquitin like modifier activating enzyme 1)
- UBP1 (upstream binding protein 1)
- USP16 (ubiquitin specific peptidase 16)
- VPS51 (VPS51 subunit of GARP complex)
